Breast_Lauss08_25genes
Homo sapiens, GeneSigDB

Table 2 Top 25 genes  a subset of the 374 gene list of breast cancer recurrence genes. These are a consensus of genes extracted from a  literature based analysis of 44 gene lists from 42 studies.  Genes were scored based on a subjective study quality score and the number of studies which list the gene. ?Overlaps? is the number of gene lists the UniGene ID appears in

Tissue: Breast
Study organism: Human
Platform: multiple platforms
Source paper: PMID 17899371, 25GeneList1

Genes (25):
- CKS2 (CDC28 protein kinase regulatory subunit 2)
- DLGAP5 (DLG associated protein 5)
- CENPN (centromere protein N)
- PLK1 (polo like kinase 1)
- MYBL2 (MYB proto-oncogene like 2)
- CMC2 (C-X9-C motif containing 2)
- MCM4 (minichromosome maintenance complex component 4)
- BCL2 (BCL2 apoptosis regulator)
- BUB1 (BUB1 mitotic checkpoint serine/threonine kinase)
- RRM2 (ribonucleotide reductase regulatory subunit M2)
- NUDT1 (nudix hydrolase 1)
- ESR1 (estrogen receptor 1)
- PFKP (phosphofructokinase, platelet)
- CCNB1 (cyclin B1)
- CDKN3 (cyclin dependent kinase inhibitor 3)
- H2AZ1 (H2A.Z variant histone 1)
- RNASE4 (ribonuclease A family member 4)
- ERBB2 (erb-b2 receptor tyrosine kinase 2)
- CENPU (centromere protein U)
- MAD2L1 (mitotic arrest deficient 2 like 1)
- MKI67 (marker of proliferation Ki-67)
- BIRC5 (baculoviral IAP repeat containing 5)
- KPNA2 (karyopherin subunit alpha 2)
- GGH (gamma-glutamyl hydrolase)
- AURKA (aurora kinase A)
